mRNA methylguanosine-cap decapping
Homo sapiens, Gene Ontology annotations

Cleavage of the 5'-methylguanosine-cap of an mRNA. The methylguanosine-cap is present at the 5'-end of eukaryotic mRNAs. Decapping inactivates translation initiation and promotes 5'-to-3' decay of mRNA.

Identifier: GO:0110156
Parent terms: is a mRNA metabolic process; is a RNA decapping
Child terms with annotated genes: deadenylation-dependent decapping of nuclear-transcribed mRNA (18); deadenylation-independent decapping of nuclear-transcribed mRNA (6)
Aspect: biological process
Evidence codes: IDA direct assay; IMP mutant phenotype; NAS non-traceable author statement

Genes annotated directly (3):
- DCP1A (decapping mRNA 1A): involved in, IMP PMID:12417715
- NUDT12 (nudix hydrolase 12): involved in, IDA PMID:31875550
- DCPS (decapping enzyme, scavenger): involved in, NAS PMID:15769464; IDA PMID:26049109

Complexes and other annotated entities (1):
- DCPS decapping scavenger complex: involved in, NAS PMID:15769464

Further genes annotated to more specific terms (18):
CNOT4, CNOT7, DCP1B, DCP2, DDX6, EDC3, EDC4, LSM1, LSM2, LSM3, LSM4, LSM5, LSM6, LSM7, PATL1, PATL2, PNRC2, XRN1
